decreased size of the alimentary system
Xenopus laevis, Xenbase phenotype annotations

An abnormal reduction in the size of the alimentary system.

Identifier: XPO:0103321
Synonyms: abnormally small alimentary system

Genes whose perturbation gives this phenotype (2):
- sdc4.L (syndecan 4 L homeolog): morpholino injection PMID:27235146
- sdc4.S (syndecan 4 S homeolog): morpholino injection PMID:27235146
